NLRP13 (Homo sapiens): relations recorded in curated interaction databases

NLRP13 interacts with KIF23 (BioGRID) [PMID 31586073]; PRKN (BioGRID) [PMID 35256949]; PSMD8 (BioGRID) [PMID 26344197]; SHMT2 (BioGRID) [PMID 26344197].